# Glioblastoma

Organism: Homo sapiens
Source: Enrichr library Rare Diseases AutoRIF Gene Lists
Set type: genes associated with a disease
Resource: https://amp.pharm.mssm.edu/geneshot/

Genes (105):
- MMP9 (matrix metallopeptidase 9)
- OLIG2 (oligodendrocyte transcription factor 2)
- TP53 (tumor protein p53)
- KY (kyphoscoliosis peptidase)
- CCK (cholecystokinin)
- MMP2 (matrix metallopeptidase 2)
- SRC (SRC proto-oncogene, non-receptor tyrosine kinase)
- PTGS2 (prostaglandin-endoperoxide synthase 2)
- POLE (DNA polymerase epsilon, catalytic subunit)
- ATM (ATM serine/threonine kinase)
- TF (transferrin)
- RB1 (RB transcriptional corepressor 1)
- CDK6 (cyclin dependent kinase 6)
- FOXP3 (forkhead box P3)
- BAX (BCL2 associated X, apoptosis regulator)
- REN (renin)
- BRAF (B-Raf proto-oncogene, serine/threonine kinase)
- KRAS (KRas proto-oncogene, GTPase)
- PROM1 (prominin 1)
- IDH2 (isocitrate dehydrogenase (NADP(+)) 2)
- RAC1 (Rac family small GTPase 1)
- CD68 (CD68 molecule)
- CCNB1 (cyclin B1)
- ERBB2 (erb-b2 receptor tyrosine kinase 2)
- CDK4 (cyclin dependent kinase 4)
- MTOR (mechanistic target of rapamycin kinase)
- BAD (BCL2 associated agonist of cell death)
- RHOA (ras homolog family member A)
- AKT1 (AKT serine/threonine kinase 1)
- IL13 (interleukin 13)
- PDGFRA (platelet derived growth factor receptor alpha)
- TNF (tumor necrosis factor)
- ANG (angiogenin)
- FAS (Fas cell surface death receptor)
- ARC (activity regulated cytoskeleton associated protein)
- IL10 (interleukin 10)
- HP (haptoglobin)
- CDKN2A (cyclin dependent kinase inhibitor 2A)
- STAT3 (signal transducer and activator of transcription 3)
- CASP3 (caspase 3)
- HIF1A (hypoxia inducible factor 1 subunit alpha)
- GSC (goosecoid homeobox)
- SMAD2 (SMAD family member 2)
- RAD51 (RAD51 recombinase)
- EZH2 (enhancer of zeste 2 polycomb repressive complex 2 subunit)
- MDM2 (MDM2 proto-oncogene)
- CTNNB1 (catenin beta 1)
- GFAP (glial fibrillary acidic protein)
- CCL2 (C-C motif chemokine ligand 2)
- IL6 (interleukin 6)
- IDH1 (isocitrate dehydrogenase (NADP(+)) 1)
- SHH (sonic hedgehog signaling molecule)
- NSF (N-ethylmaleimide sensitive factor, vesicle fusing ATPase)
- TGFB1 (transforming growth factor beta 1)
- CCND1 (cyclin D1)
- ATRX (ATRX chromatin remodeler)
- CXCR4 (C-X-C motif chemokine receptor 4)
- CXCL12 (C-X-C motif chemokine ligand 12)
- CD4 (CD4 molecule)
- VEGFA (vascular endothelial growth factor A)
- CHI3L1 (chitinase 3 like 1)
- BCL2 (BCL2 apoptosis regulator)
- MGMT (O-6-methylguanine-DNA methyltransferase)
- MMUT (methylmalonyl-CoA mutase)
- TSPO (translocator protein)
- PTEN (phosphatase and tensin homolog)
- PIK3CA (phosphatidylinositol-4,5-bisphosphate 3-kinase catalytic subunit alpha)
- TERT (telomerase reverse transcriptase)
- FOXM1 (forkhead box M1)
- CASP8 (caspase 8)
- PCNA (proliferating cell nuclear antigen)
- SOX2 (SRY-box transcription factor 2)
- FGF2 (fibroblast growth factor 2)
- H3-3A (H3.3 histone A)
- CD44 (CD44 molecule (IN blood group))
- CD163 (CD163 molecule)
- CD274 (CD274 molecule)
- ALK (ALK receptor tyrosine kinase)
- MSC (musculin)
- HGF (hepatocyte growth factor)
- AXL (AXL receptor tyrosine kinase)
- ABCG2 (ATP binding cassette subfamily G member 2 (JR blood group))
- CDKN1A (cyclin dependent kinase inhibitor 1A)
- EGF (epidermal growth factor)
- NPS (neuropeptide S)
- CARS1 (cysteinyl-tRNA synthetase 1)
- KIT (KIT proto-oncogene, receptor tyrosine kinase)
- PDCD1 (programmed cell death 1)
- APC (APC regulator of Wnt signaling pathway)
- ASL (argininosuccinate lyase)
- ZEB1 (zinc finger E-box binding homeobox 1)
- CD34 (CD34 molecule)
- C6 (complement C6)
- NOTCH1 (notch receptor 1)
- CA2 (carbonic anhydrase 2)
- NF1 (neurofibromin 1)
- CDK1 (cyclin dependent kinase 1)
- EPHA2 (EPH receptor A2)
- MKI67 (marker of proliferation Ki-67)
- NANOG (Nanog homeobox)
- GAN (gigaxonin)
- MYC (MYC proto-oncogene, bHLH transcription factor)
- GLI1 (GLI family zinc finger 1)
- EGFR (epidermal growth factor receptor)
- RHO (rhodopsin)
